Gene set: RESPIRATORY SMOOTH MUSCLE
Species: Homo sapiens
Database: Enrichr library ARCHS4 Tissues
Set type: genes most highly and specifically expressed in a cell line or tissue across uniformly processed public RNA-seq samples
Resource: http://amp.pharm.mssm.edu/archs4

Genes (2316):
A2M, A4GALT, A4GNT, AADACL2, AADACL4, ABCA1, ABCA4, ABCA6, ABCA8, ABCC1, ABCC6P1, ABCC6P2, ABCG4, ABHD16B, ABHD17C, ABHD4, ABHD8, ABI3BP, ABL1, ABLIM3, ACAN, ACCS, ACKR3, ACKR4, ACOT12,
ACOX2, ACSBG2, ACSS3, ACTA2, ACTG2, ACTL10, ACTL8, ACTRT3, ACVR1, ACVRL1, ADAM12, ADAM21, ADAM21P1, ADAM23, ADAM33, ADAM9, ADAMTS1, ADAMTS10, ADAMTS12, ADAMTS13, ADAMTS14, ADAMTS15, ADAMTS2, ADAMTS3, ADAMTS5,
ADAMTS7, ADAMTS7P3, ADAMTS8, ADAMTSL1, ADAMTSL4, ADAMTSL5, ADAT3, ADCY3, ADCY6, ADCY8, ADGRA2, ADGRB2, ADGRD1, ADGRL2, ADGRL4, ADH1A, ADH1B, ADH1C, ADIRF, ADM, ADORA1, ADORA2BP1, ADRA1B, ADRA1D, ADRA2A,
AEBP1, AFAP1, AFAP1L1, AFP, AGRN, AGT, AGTR1, AHNAK2, AHRR, AJUBA, AK4P1, AK8, AKAP12, AKAP3, AKR1C1, AKR1C2, AKR1C3, AKR1E2, AKT1S1, ALDH1A3, ALDH1L2, ALDH3A1, ALG1L6P, ALG1L7P, ALG1L9P,
ALKAL1, ALPK2, ALPL, ALX3, ALX4, AMBP, AMDHD2, AMH, AMIGO1, AMOTL2, ANG, ANGPT1, ANGPTL1, ANGPTL2, ANGPTL4, ANGPTL5, ANGPTL7, ANGPTL8, ANKRD13B, ANKRD2, ANKRD24, ANKRD29, ANKRD31, ANKRD33, ANKRD33B,
ANKRD34A, ANKRD35, ANKRD53, ANKS6, ANO1, ANO3, ANO4, ANPEP, ANTXR1, ANTXR2, ANXA8L1, AOC3, AOX1, AP1S1, APBB1, APCDD1L, APLN, APOD, AQP11, ARHGAP10, ARHGAP20, ARHGAP23, ARHGAP39, ARHGAP42, ARHGAP6,
ARHGEF17, ARHGEF25, ARHGEF28, ARHGEF33, ARHGEF34P, ARHGEF35, ARHGEF37, ARHGEF5, ARID3C, ARL4D, ARMC12, ARMCX1, ARMCX2, ARPC4-TTLL3, ARR3, ARSI, ARSJ, ARSL, ART5, ASAP3, ASB5, ASIC1, ASIC2, ASIC3, ASIC5,
ASPHD1, ASPN, ASS1, ATE1OSP, ATF5, ATN1, ATOH8, ATP5MF-PTCD1, ATP5PBP5, ATP6V0CP3, ATP6V1B1, ATP8B2, AVEN, AVPI1, B3GALT4, B3GNT8, B3GNT9, B4GALNT4, B4GALT2, B4GAT1, BACE2, BAG2, BAHCC1, BAK1P2, BANF1P2,
BBC3, BCAR1, BCHE, BCL2L2, BCL2L2-PABPN1, BCL3, BCL9L, BDKRB1, BDKRB2, BDNF, BEND3P3, BEND6, BFSP1, BGN, BHMT2, BICC1, BIVM-ERCC5, BMP1, BMP2, BMP4, BMP6, BMPER, BMS1P21, BMS1P22, BMS1P3,
BNC1, BNC2, BOC, BOK, BORCS8-MEF2B, BRINP1, BRSK1, BTBD8, BTC, BTNL10P, C17orf58, C1GALT1C1L, C1orf94, C1QL1, C1QTNF1, C1QTNF2, C1QTNF5, C1QTNF7, C1QTNF9B, C1R, C1RL, C1S, C2CD4D, C3, C4A,
C4B, CA12, CA9, CABLES1, CACNA1C, CACNA2D1, CACNA2D3, CACNB3, CACNG7, CALD1, CALHM2, CALML6, CALU, CAMK2N1, CAND2, CAPN14, CAPN5, CASKIN2, CASP12, CASTOR1, CATSPERT, CAV1, CAVIN1, CAVIN2, CAVIN3,
CBARP, CBLN3, CBR3, CBX3P2, CBX8, CBY3, CCBE1, CCDC102A, CCDC106, CCDC110, CCDC116, CCDC169-SOHLH2, CCDC178, CCDC188, CCDC192, CCDC54, CCDC68, CCDC71, CCDC71L, CCDC74A, CCDC74B, CCDC8, CCDC80, CCDC85A, CCDC85B,
CCDC87, CCDC89, CCIN, CCK, CCKAR, CCL11, CCL13, CCL2, CCL27, CCL7, CCL8, CCN1, CCN2, CCN3, CCN4, CCN5, CCND1, CCND3P1, CCNP, CCT8L1P, CD109, CD151, CD177, CD248, CD276,
CD81, CD99L2, CDC14B, CDC20P1, CDC25B, CDC42BPB, CDC42EP1, CDC42EP2, CDC42EP4, CDC42EP5, CDH11, CDH24, CDH6, CDIPT, CDIPTOSP, CDK15, CDK3, CDKL4, CDKN1A, CDKN2A, CDKN2B, CDKN2C, CDNF, CDR2L, CDX1,
CEACAMP10, CEACAMP5, CEBPB, CEBPD, CEL, CEMIP, CEMP1, CEND1, CENPB, CEP170B, CERCAM, CERS1, CES1, CES1P1, CFAP184, CFAP53, CFB, CFH, CGREF1, CH25H, CHAC1, CHADL, CHI3L2, CHN1, CHPF,
CHPF2, CHRD, CHRDL2, CHRM2, CHST14, CHST3, CHST7, CHSY3, CICP16, CICP3, CILP, CILP2, CIMAP1C, CIMAP1D, CIMAP3, CITED2, CLCA2, CLCF1, CLCNKB, CLDN11, CLDN23, CLEC11A, CLEC14A, CLEC3B, CLIC3,
CLIC4, CLIC6, CLIP3, CLIP4, CLMP, CLUHP10, CMKLR2, CMTM1, CMYA5, CNGA4, CNN1, CNN2P9, CNOT12, CNOT6LP1, CNRIP1, CNTN3, CNTNAP1, CNTNAP3P2, COL10A1, COL12A1, COL13A1, COL14A1, COL15A1, COL16A1, COL18A1,
COL1A1, COL1A2, COL21A1, COL3A1, COL4A2, COL4A4, COL5A1, COL5A2, COL6A1, COL6A2, COL6A3, COL6A6, COL7A1, COL8A2, COLEC10, COLEC12, COLGALT2, COPZ2, CORO2B, CORO6, CORT, COX7A1, COXFA4L2, CPA1, CPA6,
CPE, CPED1, CPLANE2, CPNE7, CPTP, CPXM2, CPZ, CRABP2, CRAT, CREB3L1, CRIM1, CRLF1, CROCCP4, CRYAB, CRYGN, CSDC2, CSF1, CSMD2, CSNK1A1P1, CSPG4, CSPG4P10, CSPG4P11, CSPG4P5, CST1, CT62,
CTAGE8, CTF1, CTF2P, CTHRC1, CTIF, CTSF, CTSK, CTSL, CTSO, CTTNBP2, CTU1, CTXN1, CUEDC1, CUL7, CXCL12, CYB5R3, CYBRD1, CYGB, CYP11A1, CYP19A1, CYP1B1, CYP24A1, CYP26B1, CYP26C1, CYP27A1,
CYP2A6, CYP2F2P, CYP2T1P, CYP2U1, CYP39A1, CYP3A7, CYP3A7-CYP3A51P, CYP4X1, CYS1, CYSRT1, CYTH3, DAAM2, DAB2, DAB2IP, DACT1, DAPK3, DBIL5P, DCDC2B, DCHS1, DCN, DCST2, DDIT4L, DDR2, DDX11L2, DDX39BP2,
DEFB109D, DENND2A, DENND2B, DES, DEXI, DGKI, DHRS3, DIO2, DIO3, DIPK1A, DIRAS1, DIRAS3, DIRC1, DIRC3, DKK1, DKK2, DKK3, DKKL1, DLX5, DMGDH, DMKN, DMPK, DMRTA1, DNAAF19, DNAAF3,
DNAH5, DNAI3, DNAJB2, DNALI1, DNASE1L2, DNM1P32, DNM1P34, DNM1P47, DOCK1, DOK4, DOK5, DOLK, DPF3, DPP4, DPT, DPY19L2P3, DPY19L2P5, DPYS, DPYSL3, DPYSL4, DRAM1, DRP2, DSE, DSEL, DUSP14,
DUSP5P1, DUSP8P1, DUX4L26, DUX4L51, DUXAP8, DVL1, DYNLRB2, DYNLT4, DYRK1B, DYRK3, DZIP1, DZIP1L, EBF1, EBF3, EBF4, ECE1, ECM1, ECM2, EDA2R, EDIL3, EDNRA, EFEMP1, EFEMP2, EFNB1, EFNB2,
EFNB3, EFS, EGFL6, EGFR, EHD2, EHD3, ELANE, ELN, ELOVL3, EMILIN1, EML1, EMP1, ENDOG, ENG, ENKD1, ENO1P4, ENO4, ENOX1, ENPP7P4, EPAS1, EPB41L1, EPB41L2, EPDR1, EPHA5, EPHB3,
EPHB6, EPHX1, EPO, EPS8L2, EPYC, ERF, ERFE, ERICH2, ERICH5, ERLEC1P1, ERMAP, ERRFI1, ESM1, ESPNL, ETNK2, ETV2, EVA1A, EVA1B, EVC, EVC2, EVI5L, EXOC3L1, EXT1, EXTL1, EYA2,
EYA4, F10, F2R, F2RL2, F7, FAIM2, FAM114A1, FAM131B, FAM162B, FAM167B, FAM171A2, FAM180A, FAM187A, FAM20A, FAM20C, FAM228A, FAM27B, FAM3C2P, FAM43A, FAM53A, FAM86B2, FAM86FP, FAM86GP, FAM86HP, FAM86JP,
FAM86MP, FAM90A1, FAM90A11, FAM90A12, FAM90A20, FAM90A24, FAM90A25P, FAM90A26, FAM90A2P, FANK1, FAP, FAT1, FAT4, FBLN1, FBLN2, FBLN5, FBN1, FBN2, FBXL7, FBXL9P, FBXO10, FBXO17, FBXO32, FBXW11P1, FCF1P2,
FDXR, FER1L6, FERMT2, FGD1, FGF10, FGF11, FGF14, FGF17, FGF18, FGF2, FGF5, FGF7, FGF9, FGFR1, FGFR4, FGFRL1, FHL1, FHL2, FHL3, FHOD3, FIBCD1, FIBIN, FIGNL2, FILIP1L, FJX1,
FKBP10, FKBP7, FKBP9, FLG, FLNC, FMN2, FMO1, FMO2, FMO3, FMO4, FMOD, FN1, FNDC1, FNDC10, FNDC11, FNDC4, FNDC8, FOLR1, FOLR3, FOSL1, FOXC1, FOXC2, FOXD1, FOXD4, FOXD4L1,
FOXE1, FOXF1, FOXF2, FOXL1, FOXO3B, FOXO4, FOXQ1, FRMD6, FRMPD4, FSBP, FSCN1, FSCN2, FSIP1, FST, FSTL1, FSTL3, FSTL5, FTCD, FTH1, FTH1P15, FTH1P20, FXYD1, FYCO1, FZD1, FZD2,
FZD4, FZD6, FZD7, FZD8, FZD9, G6PD, GAA, GABARAPL1, GADD45A, GAL3ST4, GALNT12, GALNT15, GALNT2, GALNT5, GAPDHS, GARIN1A, GAS1, GAS2L1, GAS6, GASK1A, GASK1B, GATA6, GBE1, GCK, GCSHP3,
GDF1, GDF10, GDF15, GDF5, GDNF, GDPD3, GDPD5, GEM, GFPT2, GFRA1, GGN, GGT7, GGTLC4P, GIP, GJA1, GJA3, GJA9, GJC2, GJD3, GLDN, GLI2, GLI3, GLI4, GLIS1, GLIS2,
GLIS3, GLRB, GLT8D2, GLTPD2, GLUD2, GLYATL2, GMNC, GNA14, GNB3, GNG11, GNG12, GNRH1, GOLGA2P3Y, GOLGA2P8, GOLGA6L3P, GOLGA8H, GOLGA8M, GOLGA8Q, GOLGA8VP, GPAA1P1, GPC1, GPC3, GPC6, GPER1, GPNMB,
GPR135, GPR137, GPR150, GPR153, GPR176, GPR20, GPR37, GPR39, GPR78, GPRC5B, GPSM1, GPX8, GREM1, GREM2, GRIA1, GRIK4, GRIK5, GRIN3B, GRK5, GSC, GSDME, GSTM5, GSTT2, GSTT2B, GSX2,
GTF2A1L, GTF2IP23, GTF2IP9, GUCY1B1, GULP1, GUSBP4, GXYLT2, GYG2, GYPE, H2BP1, H2BP2, H2BW2, H3-7, H3P4, HABP4, HAPLN1, HCFC1R1, HCG4P3, HCG9P5, HCN2, HDAC11, HDGFP1, HEBP1, HEG1, HEPH,
HGF, HHIPL1, HHIPL2, HIC1, HIGD1AP11, HIPK4, HLX, HMCN1, HMGA1P8, HMGB1P31, HMGB3P17, HMGB3P20, HMGB3P7, HMGN1P18, HMGN1P3, HMOX1, HOMER3, HOXA1, HOXA2, HOXA3, HOXA4, HOXA5, HOXB2, HOXB3, HOXB4,
HOXB5, HOXB6, HOXB7, HOXB8, HOXC4, HOXC5, HOXC6, HOXC8, HPD, HPS6, HR, HRCT1, HS1BP3, HS3ST3A1, HS6ST1P1, HSD11B1, HSD17B14, HSD17B1P1, HSD17B6, HSF2BP, HSF4, HSFX1, HSPA12A, HSPA12B, HSPB2,
HSPB3, HSPB6, HSPB7, HSPB8, HSPD1P11, HSPE1P21, HSPG2, HTR2B, HTRA1, HTRA3, HYDIN2, ICAM5, IDUA, IER5L, IFITM4P, IFNA20P, IFNE, IFNWP19, IFNWP2, IFT140, IFT70A, IGF2, IGFBP3, IGFBP4, IGFBP5,
IGFBP6, IGLV5-52, IGSF10, IGSF23, IKBKGP1, IL12A, IL13RA2, IL15RA, IL17D, IL17RC, IL1R1, IL20RA, IL22RA1, IL31RA, IL33, IL34, IL36R, IL6, IL6ST, IMPG1, INAFM1, INHA, INHBB, INHCAP, INMT-MINDY4,
INO80B-WBP1, INSYN2B, IP6K3, IQCH, IQSEC2, IQSEC3P1, IQUB, IRAG1, IRF2BP1, IRS1, ISCA1P4, ISL2, ISLR, ISM1, ISY1-RAB43, ITGA11, ITGA7, ITGA8, ITGB5, ITGBL1, ITIH5, ITPKC, ITPR3, IZUMO1R, IZUMO4,
JCAD, JDP2, JOSD2, JPH2, KANK2, KARS1P2, KAZALD1, KCNB2, KCND1, KCND2, KCNE2, KCNG2, KCNIP3, KCNJ12, KCNJ8, KCNK15, KCNK2, KCNK4, KCNMA1, KCNS2, KCNS3, KCNT2, KCNU1, KCTD11, KCTD16,
KCTD17, KDELR3, KDM4D, KIAA1614, KIAA1755, KIF26B, KIF28P, KIF7, KIFC2, KIRREL1, KISS1, KITLG, KLF14, KLF4, KLHDC8B, KLHL10, KLHL13, KLHL17, KLHL29, KLHL2P1, KLHL38, KLHL41, KPRP, KRABD1, KRABD3,
KRT18P34, KRT4, KRT7, KRT87P, KRT8P14, KRT8P26, KRTAP1-5, KRTAP5-10, KRTAP5-11, KRTAP5-9, LACC1, LAMA2, LAMA3, LAMA4, LAMB1, LAMB2, LAMB3, LAMC1, LARP6, LATS2, LAYN, LBH, LBX2, LCE2A, LCNL1,
LDB2, LDLRAD2, LDOC1, LGALS1, LGALS3, LHCGR, LHFPL1, LHFPL6, LIF, LIMS2, LINC00933, LMCD1, LMF1, LMF2, LMNA, LMO7DN, LMOD1, LNP1, LOC102723475, LONRF2P1, LOX, LOXL1, LOXL2, LOXL3, LOXL4,
LPAR1, LRCH2, LRFN3, LRFN4, LRIG3, LRP1, LRP10, LRP11, LRP3, LRP5, LRRC15, LRRC17, LRRC18, LRRC20, LRRC24, LRRC32, LRRC3C, LRRC43, LRRC46, LRRC66, LRRC73, LRRC75B, LRRK2, LRRN4CL, LSAMP,
LTBP1, LTBP2, LTBP4, LUM, LURAP1L, LVRN, LXN, LY96, LYNX1, LYPD3, LZTS2, MAB21L1, MACROD1, MADCAM1, MAFIP, MAFK, MAGEC3, MAGEL2, MAGOH2P, MAMDC2, MAMLD1, MAMSTR, MAN1A1, MAOB, MAP1A,
MAP1LC3A, MAP3K6, MAPK11, MAPK7, MAPK8IP1, MAPRE3, MARCHF10, MARCHF4, MARVELD1, MASP1, MAST2, MATN2, MATN3, MATN4, MBL1P, MBLAC1, MC1R, MCCD1P2, MDGA1, ME1, MECOM, MEDAG, MEGF6, MEGF8, MEIS3,
MEIS3P1, MEIS3P2, MELTF, MEMO1P1, MESP2, METRN, METRNL, METTL21C, METTL24, METTL27, MEX3D, MFAP2, MFAP4, MFAP5, MFGE8, MGARP, MGAT4B, MGP, MIB2, MICALL2, MID1, MID2, MINAR1, MIPEP, MITF,
MKX, MLF2, MLNR, MME, MMP1, MMP11, MMP14, MMP17, MMP19, MMP2, MMP23A, MMP23B, MMP27, MMP3, MN1, MNMIP1, MOCS1, MOSPD1, MOSPD3, MOXD1, MPRIPP1, MRC2, MRGPRF, MROH6, MSC,
MSRB3, MST1, MST1P2, MSTN, MSX2, MT1L, MT1M, MTARC2, MTATP6P16, MTCL1, MTCL3, MTCO2P16, MTHFD1L, MTMR11, MTMR9LP, MTSS2, MTX1LP, MUC1, MUSK, MXD4, MXRA5, MXRA5Y, MXRA7, MXRA8, MYADML2,
MYH13, MYL3, MYL9, MYLK, MYO1C, MYO1D, MYOC, MYOCD, MYOF, MYOZ2, MYPOP, NAALADL1, NAB2, NACAD, NAGLU, NAGS, NANOS3, NAT14, NATD1, NBEAP3, NBL1, NBPF3, NCAM2, NCS1, NDN,
NDNF, NDST1, NDUFA3P4, NDUFAF4P3, NECTIN3, NEK10, NEK11, NEK6, NEURL2, NEXN, NFASC, NFATC4, NFIX, NFKBIL1, NGF, NHERF2, NHLRC1, NHLRC4, NHS, NHSL3, NIBAN2, NID1, NID2, NIPAL2, NKAPL,
NKD2, NKX3-2, NKX6-1, NLGN2, NLRP10, NLRX1, NMBR, NME5, NNMT, NOX1, NPAS1, NPM2, NPR1, NPR2, NPR3, NPY4R, NPY4R2, NQO1, NR0B1, NR1D1, NR2F1, NR2F2, NR2F6, NRBP2, NRSN2,
NRTN, NT5C1B, NT5E, NTF3, NTN1, NTN3, NUDT18, NUDT4B, NUDT4P2, NUMBL, NUP210P3, NUPR1, NUTF2P2, NUTM2A, NUTM2B, NUTM2D, NXN, NXPH3, NXPH4, NYAP1, NYNRIN, OAF, OGN, OLFM5P, OLFML1,
OLFML2A, OLFML2B, OLFML3, OMD, OMG, OPLAH, OPN1SW, OR10A6, OR10Y1P, OR13E1P, OR1H1P, OR1J2, OR1J4, OR1L8, OR1Q1, OR2A1, OR2A20P, OR2A7, OR2C1, OR2C3, OR2S1P, OR52V1P, OR5B12, OR5B2, OR6E1P,
OR7E102P, OR7E125P, OR7E12P, OR7E13P, OR7E154P, OR7E36P, OR7E47P, OR7E7P, OSBPL5, OSGIN1, OSMR, OSR1, OSR2, OSTN, OTOGL, OTUB2, OVCH1, OXCT2, OXCT2P1, OXTR, P2RX2, P2RX6, P3H3, P4HA2, P4HA3,
PABPC1P4, PABPC1P7, PABPC4L, PABPC5, PACSIN3, PALLD, PALM, PALM2AKAP2, PAMR1, PANX2, PAPPA, PAPPA2, PAPSS2, PARD3B, PARP3, PARVA, PC, PCBP4, PCDH18, PCDHA3, PCDHA7, PCDHB10, PCDHB12, PCDHB15, PCDHB18P,
PCDHB2, PCDHB3, PCDHB4, PCDHB5, PCDHB6, PCDHB7, PCDHB8, PCDHGA11, PCDHGA12, PCDHGA2, PCDHGA3, PCDHGA4, PCDHGA7, PCDHGA9, PCDHGB1, PCDHGB2, PCDHGB3, PCDHGB4, PCDHGB5, PCDHGB7, PCDHGB9P, PCDHGC3, PCDHGC5, PCGF2, PCOLCE,
PCOLCE2, PCSK2, PCSK4, PDCD1LG2, PDE1A, PDE1C, PDE4A, PDE5A, PDE7B, PDGFC, PDGFD, PDGFRA, PDGFRB, PDGFRL, PDLIM1, PDLIM2, PDLIM4, PDLIM7, PDZRN3, PEAR1, PEBP4, PEDS1-UBE2V1, PELI3, PENK, PERP,
PEX11G, PEX12, PFN1P6, PFN4, PGA4, PGA5, PGAP6, PGBD4P3, PGF, PGM5, PGM5P4, PHC1P1, PHETA1, PHETA2, PHEX, PHF13, PHKA1, PHLDA2, PHLDA3, PHYHIP, PI16, PIANP, PID1, PIGZ, PIK3R2,
PIP5K1C, PITX2, PITX3, PIWIL4, PJVK, PKD1P1, PKD1P5, PKDCC, PKDREJ, PKMP3, PLA1A, PLA2G2A, PLA2G5, PLA2R1, PLAAT5, PLAC9, PLAT, PLAU, PLBD2, PLCD1, PLCD3, PLD2, PLEKHA4, PLEKHF1, PLEKHG4,
PLEKHM2, PLEKHN1, PLEKHO2, PLK5, PLOD1, PLPP1, PLPP3, PLPP4, PLPP7, PLPPR2, PLPPR3, PLSCR4, PLTP, PLXNA1, PLXNB1, PLXNB2, PLXNB3, PLXND1, PMCH, PMP22, PMS2P10, PNMA6A, PNMA6B, PNMA8B, PODN,
PODNL1, POFUT2, POGLUT2, POGLUT3, POM121B, POM121L9P, POMGNT2, POPDC3, POSTN, PPAN-P2RY11, PPFIA4, PPIC, PPL, PPM1AP1, PPP1R12C, PPP1R14A, PPP1R1B, PPP1R3C, PPP1R3G, PPP2R5B, PPP4R4, PRAF2, PRB2, PRCD, PRDM6,
PRDM8, PRELP, PRICKLE2, PRKD1, PRKG1, PRKG2, PRNP, PROB1, PROS1, PROSER2, PRPH2, PRR16, PRR22, PRR25, PRR7, PRRG1, PRRT1, PRRX1, PRRX2, PRSS12, PRSS23, PRSS30P, PRSS35, PRTFDC1, PRUNE2,
PRX, PSCA, PSG1, PSG3, PSG4, PSG5, PSG6, PSG7, PSG8, PSG9, PSKH1, PSORS1C1, PTCHD3P1, PTCHD4, PTDSS2, PTGDS, PTGER1, PTGER3, PTGES, PTGES3P4, PTGFR, PTGIS, PTGS1, PTH1R, PTHLH,
PTK7, PTMS, PTN, PTPN13, PTPN21, PTPRG, PTPRK, PTPRM, PTPRQ, PTPRU, PTX3, PURG, PVR, PXDC1, PXDN, PYCR1, QRFP, QSOX1, RAB11FIP3, RAB11FIP5, RAB23, RAB28P5, RAB32, RAB34, RAB3IL1,
RAB40A, RAB41, RAB7B, RAET1G, RAG1, RAI14, RAI2, RAMP1, RANP4, RAP2CP1, RARB, RARG, RARRES1, RARRES2, RASD2, RASIP1, RASL11A, RASL12, RBAK-RBAKDN, RBMXP4, RBPMS, RCAN2, RCN3, RCOR2, RDH10,
RECK, REP15, RFNG, RFPL4B, RFX8, RGMB, RGN, RGS11, RGS20, RGS22, RGS7, RGS9BP, RHBDF1, RHBDL1, RHOBTB1, RHOBTB3, RHOD, RHOJ, RHOQP1, RHOQP2, RIBC1, RIN1, RIPPLY1, RNASE4, RND3,
RNF112, RNF182, RNF208, RNF224, ROM1, ROR1, ROR2, RPL23AP1, RPL23AP49, RPL29P19, RPL7AP28, RPL9P29, RPS15AP36, RPS6KA2, RPS6KA4, RPS9P1, RPSAP41, RPSAP52, RPSAP70, RRAD, RRAS, RRAS2, RSL24D1P6, RSPO1, RSPO2,
RSPO3, RTEL1-TNFRSF6B, RTL3, RTL5, RTL8B, RTL9, RTN2, RTN4RL2, RUSC2, RXFP1, S100A13, S100A16, S100A2, S100A3, S100A5, S1PR3, SAMD11, SAMD14, SAP30, SAP30L, SASH1, SAXO1, SAXO4, SBSN, SCAF1,
SCARA3, SCARA5, SCARF2, SCML2P2, SCN2A, SCN4B, SCN5A, SCN7A, SCN8A, SCN9A, SCNN1D, SCX, SDAD1P1, SDC1, SDC4, SDF4, SDHDP6, SDK1, SEC16B, SECTM1, SELENBP1, SELENOM, SELENOP, SEMA3A, SEMA3B,
SEMA3C, SEMA3D, SEMA3E, SEMA3F, SEMA5A, SEPTIN10, SEPTIN10P1, SEPTIN8, SERINC2, SERINC4, SERP2, SERPINA3, SERPINE1, SERPINE2, SERPINF1, SERPING1, SERPINH1, SESN2, SFRP1, SFRP4, SGCA, SGCD, SGCE, SGCG, SGIP1,
SGMS2, SGSH, SH2D4A, SH2D5, SH3BP4, SH3D19, SH3GL1P3, SH3PXD2A, SH3PXD2B, SH3RF3, SHANK1, SHB, SHBG, SHC2, SHC3, SHISA3, SHISA4, SHISAL1, SHOX2, SIRPA, SIRT4, SIX1, SIX4, SIX5, SKOR1,
SLC10A3, SLC10A6, SLC12A4, SLC16A11, SLC16A2, SLC1A1, SLC1A5, SLC1A7, SLC25A27, SLC25A36P1, SLC25A43, SLC26A1, SLC26A10P, SLC2A10, SLC2A12, SLC2A4RG, SLC2A9, SLC34A3, SLC35B2, SLC35C1, SLC38A11, SLC38A4, SLC38A5, SLC39A13, SLC39A7,
SLC40A1, SLC41A1, SLC43A1, SLC44A3, SLC45A1, SLC49A3, SLC4A11, SLC4A3, SLC51B, SLC52A2, SLC66A1LP, SLC67A1-AS, SLC6A9, SLC7A4, SLC9A1, SLC9A3, SLC9A3P3, SLC9A5, SLC9A9, SLIT2, SLIT3, SLITRK6, SMAD3, SMAD6, SMARCA1,
SMCO3, SMIM1, SMIM10, SMIM10L2B, SMIM43, SMO, SMPD1, SMPDL3A, SMTN, SMTNL2, SNAI1, SNAI2, SNAPC2, SNED1, SNPH, SNRPCP3, SNRPCP9, SNTA1, SNX18, SNX21, SNX25P1, SNX33, SNX7, SNX9, SOBP,
SOCS1, SOCS3, SOCS5, SOD3, SORBS3, SORCS2, SOX15, SP5, SPA17P1, SPARC, SPATA18, SPATA20, SPATA22, SPATA25, SPATA31F1, SPATA45, SPATA9, SPATC1L, SPDYE12, SPDYE17, SPEF1, SPEG, SPESP1, SPIN2A, SPMAP2L,
SPOCD1, SPOCK1, SPON1, SPON2, SPR, SPRN, SPSB1, SPTBN4, SRC, SRGAP2D, SRMS, SRPX, SRPX2, SRRM3, SRXN1, SSC5D, SSH3, SSPN, SSR4P1, SSTR1, ST3GAL4, ST6GALNAC4, ST6GALNAC6, STAC, STARD13,
STBD1, STC1, STC2, STEAP1, STEAP1B, STEAP2, STK25P1, STON1, STON1-GTF2A1L, STPG3, STS, SUFU, SUGCT, SUGT1P1, SULF1, SUMO2P17, SUSD2, SVEP1, SVIL, SVIL2P, SYBU, SYDE1, SYNC, SYNPO, SYNPO2,
SYPL2, SYS1-DBNDD2, SYT7, TAC3, TAF7L, TAGLN, TAMALIN, TAS1R1, TAS2R1, TAX1BP3, TBC1D16, TBC1D19, TBC1D2B, TBC1D3C, TBC1D3P5, TBKBP1, TBX18, TBX2, TBX3, TBX4, TBX5, TCAF1P1, TCAF2P1, TCEA3, TCEAL7,
TCF21, TCP11, TDO2, TEAD1, TEAD2, TEAD3, TEAD4, TECTA, TEF, TEK, TEKT3, TEKT4, TEKT4P2, TENT5B, TESK1, TEX22, TEX26, TEX261, TEX29, TFAP2A, TFE3, TFPI2, TGFB1, TGFB1I1, TGFB2,
TGFB3, TGFBI, TGFBR2, TGFBR3, TGFBR3L, TGM2, THAP10, THAP8, THBS1, THBS2, THBS3, THEM5, THNSL2, THPO, THSD1, THSD4, THY1, TICAM2, TIMM8AP1, TIMP1, TIMP2, TIMP3, TIMP4, TIPE3, TLCD3A,
TLE1P1, TLE6, TLN2, TM4SF1, TM6SF2, TMCC2, TMCO4, TMED10P2, TMED7-TICAM2, TMEFF1, TMEM100, TMEM115, TMEM117, TMEM119, TMEM121, TMEM129, TMEM150A, TMEM158, TMEM171, TMEM185B, TMEM187, TMEM190, TMEM198, TMEM200A, TMEM200B,
TMEM204, TMEM217, TMEM221, TMEM240, TMEM252, TMEM253, TMEM256-PLSCR3, TMEM26, TMEM35A, TMEM47, TMEM51, TMEM54, TMEM59L, TMEM98, TMPRSS9, TMTC1, TMX2P1, TNC, TNFAIP6, TNFRSF10D, TNFRSF11B, TNFRSF12A, TNFRSF19, TNFSF12, TNK1,
TNNC2, TNS1, TNS2, TNXA, TNXB, TOB2P1, TOR4A, TOX2, TP53I11, TP53I3, TP53TG3D, TP53TG5, TPBG, TPM2, TPST1, TRABD2B, TRAM1L1, TRAM2, TRBV5-8, TREML3P, TREX2, TRHDE, TRIB3, TRIM26BP, TRIM32,
TRIM74, TRIOBP, TRIP10, TRIP6, TRL-AAG2-3, TRMT61A, TRPA1, TRPC1, TRPC3, TRPC6, TRPV4, TSGA10IP, TSHZ3, TSKS, TSLP, TSNAXIP1, TSPAN11, TSPAN4, TSPAN5, TSPAN9, TSSK3, TSSK5P, TSSK6, TSTD3P, TTC23L,
TTC36, TTLL1, TTLL11, TUB, TULP2, TULP3, TUSC1, TWIST1, TWIST2, TWSG1, TXLNB, TXNRD3, UAP1L1, UBALD1, UBE2CP2, UBE2D3P3, UBE2FP1, UBE2FP3, UBE2Q2P16, UBQLN4P1, UBQLNL, UBTD1, UCN, UCN2, UFSP1,
ULBP2, ULBP3, UNC119B, UNC5B, UNC93B3, UPF3AP3, UPK1A, UPK2, URAHP, USP35, UST, VAMP5, VANGL1, VASN, VAT1, VAX2, VCAM1, VDR, VEGFB, VEGFC, VEGFD, VEPH1, VGLL3, VIT, VMO1,
VN1R107P, VN1R108P, VN1R20P, VPS37D, VSIG8, VSIR, VSTM4, VSTM5, VTN, VWCE, WASF3, WASHC2FP, WBP1LP2, WDR81, WDR88, WEE2, WFDC10B, WFDC3, WFIKKN2, WFS1, WIPI1, WLS, WNT2, WNT5A, WNT5B,
WNT9A, XG, XPNPEP2, YAP1, YPEL4, YY2, ZBTB12, ZBTB22, ZBTB45, ZBTB45P1, ZBTB45P2, ZBTB47, ZCCHC24, ZDHHC1, ZDHHC20P1, ZDHHC7, ZDHHC8, ZEB1, ZER1, ZFP41, ZFPM2, ZFYVE9, ZHX3, ZKSCAN8P1, ZMYND12,
ZNF106, ZNF112, ZNF132, ZNF205, ZNF214, ZNF219, ZNF229, ZNF285BP, ZNF300P1, ZNF311, ZNF358, ZNF436, ZNF444P1, ZNF446, ZNF469, ZNF503, ZNF512B, ZNF521, ZNF524, ZNF560, ZNF572, ZNF575, ZNF579, ZNF628, ZNF668,
ZNF703, ZNF705A, ZNF777, ZNF804A, ZNF833P, ZNF837, ZNF853, ZNF865, ZNRF2P1, ZNRF2P2, ZSCAN12P1, ZSCAN23, ZSWIM2, ZSWIM3, ZSWIM5P2, ZXDA
